Organism: Homo sapiens
Source: Gene Ontology annotations
Aspect: biological process
Evidence codes: IEA electronic annotation

Genes annotated directly (1):
- TRAF3IP2 (TRAF3 interacting protein 2): involved in, IEA

GO term: B cell affinity maturation
The process in which B cells produce antibodies with increased antigen affinity. This is accomplished by somatic hypermutation and selection for B cells which produce higher affinity antibodies to antigen.
Identifier: GO:0002344
Synonyms: B lymphocyte affinity maturation; B-cell affinity maturation; B-lymphocyte affinity maturation
Parent terms: is a peripheral B cell selection; part of immunoglobulin production involved in immunoglobulin-mediated immune response
